# NKX1-2 (NK1 homeobox 2)

Organism: Homo sapiens
Source: ChEA3 tissue library, endocrine glands
Content: genes co-expressed with the factor in samples of this tissue

Co-expressed genes (300):
EIF3KP1, LHX5, RP11-507K13.6, RP11-259P6.3, SINHCAFP2, RP11-107C16.2, HMGB1P44, EDDM3B, OR5AK1P, AC254788.1, HIGD1C, GAGE2A, PCMTD1P1, ATP5MGP5, RP11-61G24.1, PTP4A1P4, PGBD4P8, GAGE13, GAGE12F, GAGE12G, DYNLL1P6, MT2P1, RPL17P1, KRTAP3-1, HSPE1P1,
NDUFB9P2, RP11-126O22.10, OR13G1, CTD-2347I17.1, RP3-509I19.1, TRAF6P1, RP11-534L6.3, RAC1P3, BARHL1, AC105399.2, GAGE2E, GOLGA6L11P, RP11-269C4.1, CPA2, SUB1P3, RPF2P1, KB-1562D12.3, RP11-256G5.1, RP11-244N20.7, RPL23AP8, RPL38P4, RPL23AP6, RP11-323I15.3, RPL31P63, RP11-216N21.2,
CTC-260E6.9, RP11-53I6.1, KCTD9P1, NDUFAF4P3, MT1HL1, RPL11P5, RP11-241F15.7, RP11-283C24.2, CTD-2014N11.1, CTD-2265D6.2, RP11-618N24.1, SPRR2A, ARPC3P2, PGAM3P, LGALS7, SOAT2, MT1B, PPIAP3, MARCHF11, RP11-157L10.1, RBMS1P1, LRRC55, RP11-23F23.3, SPRR2D, ACRV1,
AC072061.2, FAM220BP, RP11-476M19.1, RPL23AP80, MT1H, RPL31P33, SLC25A3P1, AC092642.1, RP11-671E7.1, CTA-253N17.1, RP11-768G7.1, SAMD7, SLC39A5, FAM220CP, RP3-415N12.1, VILL, RP11-448G4.2, CH17-13I23.3, SNRPCP20, EMBP1, RPS15AP38, NAT2, PRTN3, PHACTR2P1, ACKR4,
DPPA5, CRHR1, YWHAEP7, DBIL5P2, PPIAP32, RPL18AP8, EFHB, RP11-296O14.1, RP11-299L17.1, RANP5, TMEM240, RP11-337A23.5, RPL17P43, NAP1L4P3, SCGB2A1, RP11-297B17.2, RPL7P39, UBA52P5, RP11-460G11.2, OR2J3, HSPE1P18, FAM86C2P, AP000797.2, GDF5, AC104978.1,
RP11-764I5.1, RP3-467N11.2, CTD-2022H16.3, RP11-819M15.2, RP11-163G10.2, CXXC1P1, PRRT1, AP000361.2, TRIAP1, DHX9P1, AC009517.2, RAET1K, AC005682.6, RP11-2J18.1, RP11-259F16.3, RPL32P28, ALDOAP1, RAC1P5, UQCRBP1, CYP2D7, NACA2, ATP5MC1P7, COX7A2P2, RPL23AP17, ECT2L,
RPS2P44, RP1-34B20.4, RP11-445N18.3, RP11-177A2.5, ABCG5, ZBTB8OSP2, HSPA8P16, RPS27P27, CSNK1A1P1, BRPF1, RPS6P22, RP5-1120P11.4, RP11-241F15.1, SLC35G5, CALM2P3, RPS26P54, RPS10P16, RP11-480N24.4, ATP5MGP2, RMND1, RPL23AP91, CASP7, GOLGA6L17P, FAHD2CP, FMO4,
CTC-278L1.1, SPRR2F, CTC-281F24.2, ALDOC, RP11-448N11.2, CELA3B, PSMC1P9, RPS2P48, STON1-GTF2A1L, RP11-399N22.3, CCDC28A, RPS20P14, EXOC3L1, GAGE1, AC079922.2, CTD-2528L19.4, HSPE1P9, RP11-436H11.1, NDUFB10P1, KLRC1, AC007365.4, RPL12P28, AOX2P, RP11-520P18.1, RP11-260N14.1,
LILRB3, RPS27L, COX4I1P1, RPL26P37, TPSG1, RP11-631M6.2, NBPF2P, EIF1P3, ARHGAP42, RP11-60C6.5, GOLM2P1, CTNNA3, RPP25, NAP1L1P3, PPP1R14BP3, RP11-259P15.3, CMC1, RPS10P27, RP11-466F5.3, RPS15AP40, MTCYBP19, RP11-416L21.1, RP11-486G15.1, GKAP1, RP11-112N23.1,
RP11-463H24.1, EEF1A1P33, AZU1, DRAM2, TRIM55, RPS8P3, HSPB1P1, YWHAZP5, CTD-2013N17.1, RP11-157F20.1, UBBP2, DDX11L16, FLVCR1, GAPDHP29, RPL19P20, HMGN2P3, RPL7P58, POU5F1B, RPS15AP16, RPL7AP58, RP11-201K10.3, FAIM2, ZNF962P, CCDC73, BDKRB1,
RP11-175P13.3, TTC27, RPS15AP11, RP3-406A7.3, RPL31P49, FBXW10B, MTM1, MAD2L1BP, RP11-543B16.1, RPL5P27, POLR3GL, CRLS1, AC111155.1, RP11-587D21.1, YWHAEP5, BRMS1L, DNAJB1P1, RP11-1305N21.3, DDB2, C8orf44-SGK3, HHLA2, PPIAP6, RP11-1029M24.1, RP11-40H20.5, RP11-162A23.5,
RP11-545E8.1, MTCYBP16, NPM1P42, CUZD1, POF1B, RPL7P10, MEIOC, ZNF765, GAPDHP66, TERB2, AC004692.5, RBMS1, RPL36AP40, GAGE12J, MRPL27, ORMDL2, CTD-2521M24.13, CHRFAM7A, MIIP, H3P44, GRIK1, RPL5P30, KB-1090H4.2, RP11-120B7.1, AGAP13P
